# NDUFA12

Organism: Homo sapiens
Source: miEAA, miRTarBase mature

microRNAs (37):
hsa-miR-7155-5p, hsa-miR-548ag, hsa-miR-4700-5p, hsa-miR-548ba, hsa-miR-590-3p, hsa-miR-30e-5p, hsa-miR-3606-5p, hsa-miR-4790-3p, hsa-miR-4667-5p, hsa-miR-30b-5p, hsa-miR-570-5p, hsa-miR-30a-5p, hsa-miR-1279, hsa-miR-4677-5p, hsa-miR-4451, hsa-miR-6739-3p, hsa-miR-30c-5p, hsa-miR-3611, hsa-miR-4273, hsa-miR-5580-3p, hsa-miR-377-3p, hsa-miR-548ai, hsa-miR-637, hsa-miR-3529-5p, hsa-miR-4314,
hsa-miR-379-5p, hsa-miR-7156-5p, hsa-miR-4536-5p, hsa-miR-203b-5p, hsa-miR-8089, hsa-miR-6718-5p, hsa-miR-6080, hsa-miR-30d-5p, hsa-miR-4460, hsa-miR-1257, hsa-miR-4650-3p, hsa-miR-183-3p
